Organism: Homo sapiens
Source: Human Phenotype Ontology gene annotations

Genes with this phenotype in their diseases (8):
- DDB2 (damage specific DNA binding protein 2): Xeroderma pigmentosum (ORPHA:910, occasional)
- ERCC5 (ERCC excision repair 5, endonuclease): Xeroderma pigmentosum (ORPHA:910, occasional)
- PTCH1 (patched 1): holoprosencephaly 7 (OMIM:610828)
- XPC (XPC complex subunit, DNA damage recognition and repair factor): Xeroderma pigmentosum (ORPHA:910, occasional)
- XPA (XPA, DNA damage recognition and repair factor): Xeroderma pigmentosum (ORPHA:910, occasional)
- ERCC4 (ERCC excision repair 4, endonuclease catalytic subunit): Xeroderma pigmentosum (ORPHA:910, occasional)
- ERCC3 (ERCC excision repair 3, TFIIH core complex helicase subunit): Xeroderma pigmentosum (ORPHA:910, occasional)
- ERCC2 (ERCC excision repair 2, TFIIH core complex helicase subunit): Xeroderma pigmentosum (ORPHA:910, occasional)

Phenotype: Flat nasal alae
An abnormal degree of flatness of the Ala of nose, which can be defined as a reduced nasal elevation index (lateral depth of the nose from the tip of the nose to the insertion of the nasal ala in the cheek x 100 divided by the side-to-side breadth of the nasal alae).
Identifier: HP:0010649
Synonyms: Depressed nasal alae
Parent terms: is a Abnormal morphology of the nasal alae
